# negative regulation of ubiquitin-dependent protein catabolic process

Organism: Caenorhabditis elegans
Source: Gene Ontology annotations
Aspect: biological process
Evidence codes: IBA biological aspect of ancestor

Any process that stops, prevents, or reduces the frequency, rate or extent of ubiquitin-dependent protein catabolic process.

Genes annotated directly (1):
- wdr-20 (WD repeat-containing protein 20 homolog;WD_REPEATS_REGION domain-containing protein): involved in, IBA

Further genes annotated to more specific terms (3):
daf-2, ubh-4, ubxn-1

Identifier: GO:2000059
Parent terms: is a negative regulation of protein catabolic process; is a regulation of ubiquitin-dependent protein catabolic process
Regulates: negatively regulates ubiquitin-dependent protein catabolic process
Child terms with annotated genes: negative regulation of proteasomal ubiquitin-dependent protein catabolic process (3)
